# int1DR(WBbt:0004356)

Organism: Caenorhabditis elegans
Source: WormEnrichr library Anatomic Associations WormBase 2018
Set type: genes associated with an anatomical structure

Genes (9):
- elt-2 (Transcription factor elt-2)
- F53H8.3 (Major facilitator superfamily (MFS) profile domain-containing protein)
- nhr-79 (Nuclear hormone receptor family member nhr-79;Nuclear receptor domain-containing protein)
- nhr-178 (Nuclear Hormone Receptor family)
- rpl-5 (Large ribosomal subunit protein uL18)
- srh-2 (G protein-coupled receptor;Serpentine Receptor, class H)
- mir-240 (ncRNA)
- mir-786 (ncRNA)
- K04F10.2 (Protein KATNIP homolog)
